Organism: Homo sapiens
Source: Harmonizome dataset GAD Gene-Disease Associations
Set type: disease
Association: gene-disease associations curated from genetic association studies
Measurement: genetic association by data aggregation from genome-wide association and other genetic association studies

Genes (9):
CYP3A5 P2RY12 CYP3A4 CYP2B6 CYP2C19 ABCB1 P2RY1 CYP1A2 CYP2C9

Set: clopidogrel
A thienopyridine that has formula C16H16ClNO2S. (Chemical Entities of Biological Interest Ontology, CHEBI_37941)
